Organism: Mus musculus
Source: TransmiR v3, ChIP-seq

Level 1: binding at a predicted promoter (3):
mmu-mir-101c mmu-mir-3473b mmu-mir-7b

Level 2: binding at a promoter supported by high-throughput data (4):
- mmu-mir-6975
- mmu-mir-8094
- mmu-mir-7079
- mmu-mir-6399

Transcription factor: Mysm1 (myb-like, SWIRM and MPN domains 1)
